Organism: Homo sapiens
Source: Harmonizome dataset Pathway Commons Protein-Protein Interactions
Set type: interacting protein
Association: protein-protein associations from low-throughput or high-throughput protein-protein interaction data
Measurement: association by data aggregation

Genes (23):
SLMAP, APC, STRN3, MOB4, KIAA1671, FMNL1, ZNF677, STRIP1, CTTNBP2NL, FOSL1, ILK, UBC, CTNNB1, ARHGEF6, PBK, STRN4, NACC1, APP, SIKE1, STK24, FKBP15, FGFR1OP2, STRN

Gene set: PARVG
parvin, gamma. Members of the parvin family, including PARVG, are actin-binding proteins associated with focal contacts.[supplied by OMIM, Aug 2004] (NCBI Entrez Gene Database, 64098)
Link: http://www.ncbi.nlm.nih.gov/gene/64098
